autosomal recessive nonsyndromic deafness 121
Homo sapiens, Alliance of Genome Resources disease annotations

An autosomal recessive nonsyndromic deafness characterized by congenital or prelingual moderate sensorineural hearing loss that has material basis in homozygous or compound heterozygous mutation in the GPR156 gene on chromosome 3q13.

Identifier: DOID:0070675
Synonyms: DEAFNESS, AUTOSOMAL RECESSIVE 121; DFNB121; HEARING LOSS, AUTOSOMAL RECESSIVE 121
Parent terms: is a autosomal recessive nonsyndromic deafness
Evidence codes: IAGP association of genotype and phenotype

Associated genes (1):
- GPR156 (G protein-coupled receptor 156): implicated, IAGP
